Organism: Mus musculus
Source: miEAA, GO Annotations indirect mature

microRNAs (21):
mmu-miR-669m-3p, mmu-miR-1195, mmu-miR-467f, mmu-miR-709, mmu-miR-466f-3p, mmu-miR-511-3p, mmu-miR-467g, mmu-miR-466d-3p, mmu-miR-1199-5p, mmu-miR-546, mmu-miR-363-5p, mmu-miR-466e-3p, mmu-miR-297b-3p, mmu-miR-298-5p, mmu-miR-5135, mmu-miR-5098, mmu-miR-466a-3p, mmu-miR-3089-5p, mmu-miR-1946a, mmu-miR-876-5p, mmu-miR-466n-3p

microRNA set: purine nucleoside transmembrane transport (GO:0015860)
